Organism: Xenopus laevis
Source: Xenbase phenotype annotations

Genes whose perturbation gives this phenotype (2):
- chd1.L (chromodomain helicase DNA binding protein 1 L homeolog): morpholino injection PMID:32918369
- chd1.S (chromodomain helicase DNA binding protein 1 S homeolog): morpholino injection PMID:32918369

Phenotype: increased apoptosis in eye
An increased occurrence of apoptotic process in eye.
Identifier: XPO:0133668
